Organism: Mus musculus
Source: Mouse Genome Informatics, Mammalian Phenotype annotations of single-gene genotypes

Genes whose perturbation gives this phenotype (8):
- Atp13a2 (ATPase type 13A2): Atp13a2<tm1Pjsch>/Atp13a2<tm1Pjsch> PMID:23393156
- Gba1 (glucosylceramidase beta 1): Gba1<tm1.1Eginn>/Gba1<tm1.1Eginn> PMID:24388731; Gba1<tm2.1Eginn>/Gba1<tm2.1Eginn> PMID:24388731
- Gigyf2 (GRB10 interacting GYF protein 2): Gigyf2<Gt(XH076)Byg>/Gigyf2<+> PMID:19744960
- Khdrbs2 (KH domain containing, RNA binding, signal transduction associated 2): Khdrbs2<Tg(LRRK2*R1441G)135Cjli>/Khdrbs2<+> PMID:23455607
- Lag3 (lymphocyte-activation gene 3): Lag3<tm1Doi>/Lag3<tm1Doi> PMID:27708076
- Slc18a2 (solute carrier family 18 (vesicular monoamine), member 2): Slc18a2<tm2Kmo>/Slc18a2<tm2Kmo> PMID:17652604
- Tmem175 (transmembrane protein 175): Tmem175<em3Dren>/Tmem175<em3Dren> PMID:33505021; Tmem175<em3Dren>/Tmem175<+> PMID:33505021
- Vps35 (VPS35 retromer complex component): Vps35<Gt(RRK261)Byg>/Vps35<+> PMID:26203154; Vps35<tm1.1Mjff>/Vps35<tm1.1Mjff> PMID:33745227

Phenotype: alpha-synuclein inclusion body
formation of aggregates of the alpha-synuclein protein in neural and glial tissue; often seen in neurodegenerative disorders such as Parkinson's disease
Identifier: MP:0008493
Parent terms: is a nervous system inclusion bodies
